Gene list: PHLDA2
Species: Homo sapiens
Database: Harmonizome dataset Pathway Commons Protein-Protein Interactions
Description: pleckstrin homology-like domain, family A, member 2. This gene is located in a cluster of imprinted genes on chromosome 11p15.5, which is considered to be an important tumor suppressor gene region. Alterations in this region may be associated with the Beckwith-Wiedemann syndrome, Wilms tumor, rhabdomyosarcoma, adrenocortical carcinoma, and lung, ovarian, and breast cancer. This gene has been shown to be imprinted, with preferential expression from the maternal allele in placenta and liver. [provided by RefSeq, Oct 2010] (NCBI Entrez Gene Database, 7262)
Link: http://www.ncbi.nlm.nih.gov/gene/7262
Set type: interacting protein
Association: protein-protein associations from low-throughput or high-throughput protein-protein interaction data
Measurement: association by data aggregation

Genes (466):
ABI1 ABR ACAP2 ACSF2 ADRM1 AGK ANAPC7 ANKFY1 ANXA6 ANXA9 AP1S1 AP2A1 AP2A2 AP2B1 AP2M1 AP3B1 AP3D1 AP3M1 AP3S1 APPL2 ARAF ARAP3 ARCN1 ARF6 ARFGEF1
ARFGEF2 ARFRP1 ARHGAP1 ARHGAP17 ARHGAP18 ARHGAP8 ARHGEF1 ARHGEF10L ARHGEF2 ARHGEF26 ARL15 ARL2 ARL5A ARL6IP1 ARL8B ATG3 ATP6V0C ATP6V1A ATP6V1B2 ATP6V1C2 ATP6V1D ATP6V1E1 ATP6V1H ATR BAIAP2
BCAP31 BIN1 BLOC1S1 BLOC1S2 BLOC1S4 BNIP1 CAB39 CALM1 CALR CASK CDC23 CDC42 CDC42BPB CDC42BPG CDC42SE2 CDIPT CDK1 CDK11A CDK5 CHEK1 CHMP6 CHP1 CIB1 CISD2 CKAP5
CLASP2 CLCN7 CLN5 CLPB CLTA COG3 COG4 COG5 COPB1 COPB2 COPE COPZ1 CPLX1 CSNK1D CSNK2A2 CTSA CUX1 DCTN2 DGKQ DIAPH1 DNM1L DOCK1 DOCK5 DOP1B DTNBP1
DUSP3 DYNC1I2 DYNC1LI1 DYNC1LI2 DYNLL1 DYNLRB1 ECSIT EGFR EHD1 EHD4 ELMO3 EPB41L2 EPB41L5 EPHB2 ERBB3 ERBIN ERGIC1 ERGIC2 ERLIN2 EXOC1 EXOC2 EXOC3 EXOC4 EXOC5 EXOC6
EXOC7 EXOC8 EXPH5 FERMT1 FGD3 FGD4 FIG4 FLII FNBP1L GADD45GIP1 GALC GAPVD1 GBA1 GBF1 GDI2 GM2A GNA11 GNAQ GOLGA7 GOLIM4 GOLPH3 GOLPH3L GOLT1B GOPC GOSR1
GOSR2 GPRC5A GRTP1 GSK3B GTPBP1 HAUS1 HAUS3 HAX1 HGS HIP1 HIP1R HLA-B HOOK1 HOOK2 HTT ILK IRF9 IST1 ITPK1 JAK1 KHDRBS1 KIF11 KIF5B KLC1 KLC2
KLC4 KNTC1 LAMP1 LAMP2 LAMTOR3 LANCL1 LEMD3 LIN7C LRBA LSG1 LYN MAD2L1 MAP1S MAP2K2 MAP2K3 MAP2K4 MAPK1 MAPK13 MAPK14 MAPK3 MAPK8 MAPKAPK2 MCM2 MOB1B MON2
MOSPD2 MTOR MVB12A MVP MYO6 MYOF NAAA NAGLU NAPA NAPG NCAPG NCSTN NEDD1 NEK6 NEK9 NEU1 NF1 NF2 NIBAN2 NKIRAS2 NRAS NSF NUDC OSBP OSBPL11
OSBPL3 OSBPL8 OXSR1 PACSIN2 PCTP PCYOX1 PDCD4 PDS5A PDS5B PDZD8 PGAM5 PHLDA3 PICK1 PIK3R1 PIK3R4 PITPNA PITPNM1 PLA2G4A PLEK2 PLEKHA1 PLEKHF2 PLIN3 PMF1 PPM1B PPP1CA
PPP2R1B PPP2R2A PPT1 PRKAA1 PRKAB1 PRKAG1 PRKAR2A PRKDC PSAP PSEN1 PTK2 PTK2B PTP4A1 PTPN1 PTPN6 PTPN9 RAB13 RAB18 RAB1A RAB1B RAB20 RAB21 RAB25 RAB2A RAB35
RAB3GAP2 RAB43 RAB5A RAB5B RAB7A RAB8A RAB9A RABL2A RAC1 RALA RALB RANBP1 RANGAP1 RAP1A RAP1GDS1 RAP2B RB1 RBX1 REPS1 RHEB RHOA RHOF RHOG RHOT1 RHOT2
RIC8A RIN1 RINT1 RMND1 ROCK1 RPS6KA1 RPS6KA3 RPS6KA4 RPS6KA5 RRAS RRAS2 RSU1 RUFY1 SACM1L SCAMP1 SCAMP2 SCAMP3 SCAMP4 SCARB2 SCFD2 SCYL1 SDF4 SEC22B SEC31A SEC61A1
SEC61B SEC61G SEL1L SELENBP1 SEPTIN10 SEPTIN11 SEPTIN2 SEPTIN7 SEPTIN8 SEPTIN9 SFT2D2 SGK3 SH2D3A SH3BP1 SH3GL2 SH3GLB1 SH3GLB2 SHD SIGMAR1 SKP1 SLC30A9 SMAD2 SMAD4 SMC1A SMC3
SMC4 SNAP23 SNAP29 SNAPIN SNF8 SNTB2 SNX1 SNX12 SNX13 SNX14 SNX15 SNX17 SNX2 SNX27 SNX3 SNX4 SNX5 SNX6 SNX7 SNX8 SNX9 SPC25 STAM STARD7 STAT1
STAT3 STAT5A STAT5B STAT6 STEAP3 STK38 STK39 STOML2 STX12 STX17 STX18 STX3 STX4 STX5 STX7 STXBP2 STXBP3 SYK SYNJ2BP TAGLN2 TAOK1 TAOK3 TAP1 TAP2 TBC1D1
TBC1D10B TBC1D15 TBC1D17 TBC1D4 TBC1D9B TELO2 TGFBRAP1 TJP2 TLN1 TM9SF1 TMED1 TNFAIP8 TNK1 TRAPPC3 TRAPPC4 TRAPPC5 TRIM28 TSC1 TSG101 TTC19 TTI1 TUBGCP2 TXLNA UBC UNC93B1
URGCP USE1 USO1 USP9X VAC14 VAMP3 VAPA VAPB VASP VPS11 VPS16 VPS18 VPS25 VPS26A VPS28 VPS29 VPS33A VPS33B VPS35 VPS36 VPS37B VPS39 VPS45 VPS51 VPS52
VRK1 VTA1 WASH2P WASHC4 WASHC5 WDFY1 WDFY3 WLS XPO4 XPO7 XPOT YIF1A YKT6 ZFPL1 ZW10 ZWILCH
